# hepatosplenic schistosomiasis

Organism: Rattus norvegicus
Source: Rat Genome Database disease ontology annotations
Evidence codes: ISO sequence orthology

Hepatosplenic schistosomiasis refers to the major complication of chronic infection with Schistosoma mansoni, S japonicum and S mekongi, schistosomal portal hypertension. It is usually associated with enlargement of the liver and spleen, and reversible hepatosplenomegaly may occur in early infections. It is a chronic complication, which develops as a consequence of inflammatory response.

Genes annotated directly (5):
- Serpinf1 (serpin family F member 1): ISO PMID:9038736
- Cd209a (CD209a molecule): ISO PMID:24729611; ISO PMID:29386115
- Clec4m (C-type lectin domain family 4 member M): ISO PMID:18981244
- Krt18 (keratin 18): disease progression, ISO PMID:21357724
- Mir146a (microRNA 146a): ISO PMID:25051829; ISO PMID:25116007; ISO PMID:27780686

Identifier: DOID:9006550
Synonyms: HSS
Parent terms: is a schistosomiasis; is a splenic disease; is a Parasitic Liver Diseases
